terminal organ
Drosophila melanogaster, Alliance of Genome Resources curated wild-type expression

External compound sense organ of the antenno-maxillary complex of the larval head consisting of a distal group of 11 sensilla and a dorso-lateral group of 3 sensilla. This organ is innervated by gustatory receptor neurons that fasciculate with either the larval maxillary nerve (for the dorso-lateral group) or the larval antennal nerve (for the distal group) and terminate in area 2 of the subesophageal ganglion.

Identifier: FBbt:00002690
Synonyms: Maxillarorgan; maxillary organ; MxSO; TO; to
Parent terms: is a larval maxillary segment sense organ; is a external compound sense organ; part of larval antenno-maxillary sensory complex

Genes expressed here (38):
- Ir56c (Ionotropic receptor 56c): (third instar larval stage, in situ reporter) PMID:27982028
- pros (prospero): (third instar larval stage, in situ reporter) PMID:10777805; (second instar larval stage, in situ reporter) PMID:10777805
- lncRNA:sphinx (long non-coding RNA:sphinx): (larval stage, in situ reporter) PMID:21541324
- ppk13 (pickpocket 13): (second instar larval stage, in situ reporter) PMID:12848938
- Ret (Ret oncogene): (embryonic stage 16, RNA in situ) PMID:11158593; (embryonic stage 17, RNA in situ) PMID:11158593
- sano (serrano): (third instar larval stage, in situ reporter) PMID:25122890
- Ir7d (Ionotropic receptor 7d): (third instar larval stage, in situ reporter) PMID:27982028
- pdm2 (POU domain protein 2): (larval stage, in situ reporter) PMID:27126188
- Or85c (Odorant receptor 85c): (larval stage, in situ reporter) PMID:15882644
- Eaat2 (Excitatory amino acid transporter 2): (third instar larval stage, in situ reporter) PMID:21484805
- Gr32a (Gustatory receptor 32a): (larval stage, in situ reporter) PMID:11257221
- Ir94h (Ionotropic receptor 94h): (third instar larval stage, in situ reporter) PMID:27982028
- Or30a (Odorant receptor 30a): (larval stage, in situ reporter) PMID:15882644
- Optix (optix): (embryonic stage, RNA in situ) PMID:10381573
- Gr66a (Gustatory receptor 66a): (third instar larval stage, in situ reporter) PMID:25122890; (third instar larval stage, in situ reporter) PMID:27982028; 1 more
- Gr2a (Gustatory receptor 2a): (larval stage, in situ reporter) PMID:11257221
- Ir60c (Ionotropic receptor 60c): (third instar larval stage, in situ reporter) PMID:27982028
- Dll (Distal-less): (third instar larval stage, in situ reporter) PMID:22307614; (embryonic stage 16, immunohistochemistry) PMID:26472170; 15 more
- Or63a (Odorant receptor 63a): (larval stage, in situ reporter) PMID:15882644
- ppk6 (pickpocket 6): (second instar larval stage, in situ reporter) PMID:12848938
- ppk11 (pickpocket 11): (second instar larval stage, in situ reporter) PMID:12848938
- Ir7g (Ionotropic receptor 7g): (third instar larval stage, in situ reporter) PMID:27982028
- Ir7e (Ionotropic receptor 7e): (third instar larval stage, in situ reporter) PMID:27982028
- sNPF (short neuropeptide F precursor): (embryonic stage 17, RNA in situ) PMID:15385546
- Ir25a (Ionotropic receptor 25a): (third instar larval stage, immunohistochemistry) PMID:27982028
- Ir7b (Ionotropic receptor 7b): (third instar larval stage, in situ reporter) PMID:27982028
- Ir94e (Ionotropic receptor 94e): (third instar larval stage, in situ reporter) PMID:27982028
- ppk10 (pickpocket 10): (second instar larval stage, in situ reporter) PMID:12848938
- Or49a (Odorant receptor 49a): (larval stage, in situ reporter) PMID:15882644
- Fas1 (Fasciclin 1): (embryonic stage 16, immunohistochemistry) PMID:3370670; (embryonic stage 14, immunohistochemistry) PMID:3370670; 2 more
- Desi (Desiccate): (larval stage, in situ reporter); (larval stage, RNA in situ)
- Or42a (Odorant receptor 42a): (larval stage, in situ reporter) PMID:15882644
- Ir76b (Ionotropic receptor 76b): (third instar larval stage, in situ reporter) PMID:27982028
- Gr28b (Gustatory receptor 28b): (larval stage, in situ reporter) PMID:11257221; (larval stage, in situ reporter) PMID:18067151
- alpha-Man-Ia (alpha-Mannosidase class I a): (embryonic stage, in situ reporter) PMID:7729592
- ppk19 (pickpocket 19): (second instar larval stage, in situ reporter) PMID:12848938
- Gr21a (Gustatory receptor 21a): (larval stage, in situ reporter) PMID:11257221
- Gr28a (Gustatory receptor 28a): (larval stage, in situ reporter) PMID:18067151
